Relations of Homo sapiens SPRR4 in MSigDB transcription factor motif sets, through Pathway Commons

SPRR4 has its expression controlled by ETV4; FOXA2; GABPA; GABPB2; TCF3.